Organism: Homo sapiens
Source: ChEA3 tissue library, heart
Content: genes co-expressed with the factor in samples of this tissue

Co-expressed genes (300):
MYOD1, MSTN, CHRND, SIX1, MYH3, MYOG, PAX7, EN1, CALML6, MYH8, PADI2, SALL4P7, ARPP21, MYH15, SLAMF6P1, MYL11, LBX1, CACNA1S, CACNG1, TBX15, DENND2C, LRRC30, KRT18P62, PRKAG3, MYH2,
ITIH6, IGFN1, TMOD4, SMTNL1, STAC3, MYL1, AMPD1, MYH1, PPDPFL, TNNC2, TNNI2, MYF6, MYBPC2, ATP2A1, CLCN1, PPP1R27, MYBPC1, NEB, RYR1, MYLK2, AGBL1, DUSP29, FGF6, ART1, CIMIP2B,
SCN4A, RP11-259P15.4, PFKFB1, UCP3, ATP2B2, SH2D1B, ARX, NOS1, SLC8A3, TP63, PRKCQ, SLC36A2, RP11-390M11.1, MYOZ1, KLHL40, ASB5, PA2G4P3, RBM22P1, RP11-46I8.4, CASTOR3P, FHL3, LRRC3B, NEURL1, TMEM52, CA3,
UNC13C, CHRNA10, HSPA8P6, BOLL, TNNT3, RP5-966M1.6, TMEM233, USP6, PLCD4, ADCY2, STAG3, MYF5, RP11-1042B17.2, MYOZ3, KCNA7, FBP2, ANKRD23, DDIT4L, BIN1, RP11-345K20.2, ADARB2, HNRNPA1P66, AC017028.1, SIX4, PHKA1P1,
KIAA0408, AC096664.2, MFSD1P1, YIPF7, ATP1B4, SLN, AGMAT, ALX4, SNRPGP4, RP11-730A19.5, RYR3, TNNT1, ANKRD39, BEST3, CDHR4, VGLL2, CACNB1, RP11-18B3.3, FAM181A, MYOT, AF121897.4, KERA, ITGB6, HNRNPA1P70, JPH1,
CHRNA1, PYGM, TRIM72, ACTN3, CASQ1, KRT17P4, CNKSR1, CXCR6, OR10AD1, RP5-1087E8.2, KRT42P, CHRNG, DIRAS2, RPL18AP3, CDH20, SERBP1P6, GBX1, SHROOM2P1, FLT1P1, CLTCL1, SLC38A4, ELOCP33, RHOBTB1, APOL5, AQP4,
CASTOR2, COMP, RP11-530N7.2, RPL13AP5, TSPYL6, AC013439.4, DEPTOR, KRTAP9-6, PAX3, MRPS21P7, AC096949.1, CCNL2P1, VIM2P, SDAD1P4, LCE3A, CCR9, AC009336.19, CHAD, RP11-368J22.2, XKR3, MYMK, CAPN3, RNASEH2CP1, RPS27P1, AC069542.1,
SUMO2P14, KLHL33, RPS2P46, RP11-332O19.2, SYCP1, KCNT1, RP11-328L11.1, RP11-259G18.2, LSMEM1, ATP1A4, CTD-2540L5.9, GS1-410F4.5, RP1-106C24.1, MEGF10, HOXC5, MAP2K6, C14orf39, GPR141, ANGPTL7, HDAC4, KCNK2, MYLK4, ABLIM2, PHKA1, RP11-528A10.2,
RP11-50B3.1, PHB1P15, TMCO2, CFAP100, SPATA31G1, SCRG1, CHRNB1, RP11-497H16.5, RAPSN, AC004019.10, MKX, FLYWCH1P1, GREM2, RPL18AP2, RPL21P122, BCL9P1, SERPINB7, HOXC8, AMPD3, RASA4B, DDX53, RPS6P20, NPSR1, RPL35P3, RP11-635N19.2,
STH, SIX6, CTRC, KLHL41, CMBL, ZFHX4, SRP72P2, POSTN, LCN8, H2AZP4, KNOP1P4, MAMSTR, TMEM38A, KCNJ9, HYAL4, RP11-5N19.3, RP11-346I3.2, RP11-360D2.2, IL20RB, AL354828.2, IGHVII-28-2, PDE4C, AMOT, CDH18, CTC-224D3.1,
CCNB1IP1P1, PFKFB3, RPL36AP33, RP6-149D17.1, ACAN, RP11-2I17.1, ASB16, RP11-1042B17.4, RP11-255I10.1, CTD-2265D6.2, CTD-2146O16.1, BRCC3P1, AWAT1, RP11-486O13.5, DYRK1B, PKNOX2, CFAP107, OR51Q1, AIM2, GLYATL1P4, PSMD10P2, RPL39P28, IQCN, MSS51, PNKDP1,
MYBPH, PCNT, KCNMA1, KIAA1217, MYOC, FAM184B, AMZ2P2, RP11-142C4.5, Z69890.1, TPM3, GARIN6, RP11-268I9.1, RP11-307E17.9, AC073072.1, IGHVII-44-3, FOXE1, ITGAD, RP11-91J3.1, IL23R, RP13-198D9.4, KRT31, RASA4, OSBPL6, RP11-235G24.2, AC008914.1

Transcription factor: ZIC4 (Zic family zinc finger 4)
